Organism: Homo sapiens
Source: MSigDB 2026.2.Hs, GO biological process

Members (17):
ADCY9, ADRA1D, GPR101, GNAS, ATP2B4, RAPGEF2, ADRB2, ADRA2A, CHGA, ADRB1, ADRB3, CRTC3, DRD5, GNAI2, ADRA1B, PDE4B, ADRA1A

Gene set: GOBP_ADENYLATE_CYCLASE_ACTIVATING_ADRENERGIC_RECEPTOR_SIGNALING_PATHWAY
adenylate cyclase-activating adrenergic receptor signaling pathway
Exact source: GO:0071880
